Organism: Homo sapiens
Source: MSigDB 2026.2.Hs, Human Phenotype Ontology

Members (7):
GJA5 FLNA GJA8 MDGA2 TWIST2 TCOF1 SF3B4

Gene list: HP_ABNORMALITY_OF_LOWER_EYELASHES
Abnormality of lower eyelashes
Exact source: HP:0040052
